Organism: Homo sapiens
Source: Harmonizome dataset GAD Gene-Disease Associations
Set type: disease
Association: gene-disease associations curated from genetic association studies
Measurement: genetic association by data aggregation from genome-wide association and other genetic association studies

Genes (27):
- IL6 (interleukin 6)
- ACE (angiotensin I converting enzyme)
- FAS (Fas cell surface death receptor)
- CXCL8 (C-X-C motif chemokine ligand 8)
- VDR (vitamin D receptor)
- PDCD1 (programmed cell death 1)
- IL10 (interleukin 10)
- FCGR2A (Fc gamma receptor IIa)
- TNFRSF1B (TNF receptor superfamily member 1B)
- HLA-DRB1 (major histocompatibility complex, class II, DR beta 1)
- SELE (selectin E)
- MBL2 (mannose binding lectin 2)
- IFNGR1 (interferon gamma receptor 1)
- PTPN22 (protein tyrosine phosphatase non-receptor type 22)
- TNF (tumor necrosis factor)
- IL1RN (interleukin 1 receptor antagonist)
- CD44 (CD44 molecule (IN blood group))
- HLA-C (major histocompatibility complex, class I, C)
- PARP1 (poly(ADP-ribose) polymerase 1)
- FCGR3A (Fc gamma receptor IIIa)
- TRB (T cell receptor beta locus)
- BCL2 (BCL2 apoptosis regulator)
- TAP2 (transporter 2, ATP binding cassette subfamily B member)
- LTA (lymphotoxin alpha)
- CTLA4 (cytotoxic T-lymphocyte associated protein 4)
- FGB (fibrinogen beta chain)
- FCGR3B (Fc gamma receptor IIIb)

Set: lupus
